Thraustochytrium sp. ATCC 26185: curated Gene Ontology annotations
Source: UniProt-GOA
Evidence codes: EXP inferred from experiment

holo-[acyl-carrier-protein] synthase activity (molecular function, GO:0008897)
- PPTase (Phosphopantetheinyl transferase): enables, EXP PMID:27527703
